Organism: Homo sapiens
Source: ChEA3 tissue library, lung
Content: genes co-expressed with the factor in samples of this tissue

Co-expressed genes (300):
ZNF550, CTD-2285G11.1, ADAM21, RP11-508N22.9, GS1-124K5.8, FAM25BP, DEFB109A, ENPP7P4, KRT8P47, DEFB109D, NIPA2P1, PARGP1, RP11-551L14.8, OR6U2P, DEFB109B, PFN1P4, RP11-741G21.1, RP13-210D15.4, RP11-84A14.6, MRPL35P3, GPR79P, CLDN34, XX-FW81066F1.2, RPS21P4, ENPP7P5,
RP11-402G3.5, RP13-228J13.10, FAM25A, AC131097.4, BCRP1, LGALS9DP, CYP4A26P, RP11-481L19.3, RP4-614O4.11, TRIM26BP, RP11-113C12.4, RP11-672F9.1, CTC-312O10.2, OR5BK1P, RP3-511B24.5, RP11-481L19.2, GRIFIN, RP11-131M6.1, AC010642.2, RP11-403I13.4, CCDC196, RP11-727A23.8, OR7E101P, HCG22, PTP4A1P6,
SPINK7, FAM74A3, RP11-690I21.3, OR5E1P, MED28P8, RPL23AP34, RP1-172H20.4, OR52H2P, RP11-848G14.2, AC007272.3, AC005779.2, MYH7, PDZK1P1, AC073464.7, RP11-613H2.1, OR10AB1P, RP11-644F5.15, REG3G, OR5BT1P, OR2A42, RP11-100G15.12, FXYD6-FXYD2, BMS1P7, CTC-250P20.2, RP11-346J10.2,
AQP2, BMS1P21, VENTXP6, AC007283.4, RP11-477J21.2, AC004381.8, AC055876.1, RP11-505K9.4, RP11-15B24.3, AC009120.3, RP13-210D15.9, AL450992.6, RP11-403I13.9, RP11-392E22.5, OR2A1, BP-2171C21.2, PFN1P8, FAM91A1, OR8T1P, IFITM4P, KRT18P60, RP11-795F19.5, RP5-937E21.8, ACSM5P1, RP11-274B21.13,
CCL27, FAM238A, OR5BA1P, ENPP7P7, CYP4F25P, RP11-303G3.6, COX7BP2, LY6L, OR52V1P, RP11-23J9.7, AC018804.6, PGBD4P3, CDRT15, AC243587.1, HMGN2P5, CDX1, AGAP13P, AC090774.2, RP11-1281K21.2, RP11-369J21.13, RNF186, TMED11P, RP11-586K12.13, RP11-382B18.5, NUP210P3,
GPAA1P1, RP11-192N10.2, OOSP1, HMGN2P28, RP11-402G3.3, ADAM20, ETDB, RP11-368M16.7, RP11-141C7.2, ACMSD, ANKRD62P1, CSPG4P5, RP13-644M16.4, RP11-23J9.6, TSSK2, OR6E1P, CTD-2547E10.6, RP11-166N6.3, RPL13P6, PFN1P6, RP11-157L3.6, PPP1R2P4, RP5-1173I20.1, SIGLEC22P, RP11-506K19.1,
VPS11, RP11-605P22.1, RP11-576N17.3, FAM151A, OR56B4, AC073135.8, CICP6, GKN3P, C14orf180, RP11-295P9.13, CYP2G1P, RP11-752G15.4, AC018735.1, GOLGA8M, AC093063.2, MUC22, SMURF2P1, ZBTB45P1, ULK4P2, RSU1P3, PLGLA, RP11-123K3.4, RP11-645C24.4, RP11-322N21.2, BMS1P3,
UGT2B10, BMS1P4, ZFP90, RP11-403P17.5, SPATA20P1, YTHDF3, PCBP2P1, ZNF883, MBL3P, CTD-2649C14.1, RP3-465N24.5, RP11-343C2.7, PFN1P3, TUBA3E, PDE4DIPP4, IGHE, TDH, RP11-343C2.9, RP11-231C14.6, RP11-182J1.14, ZNF705A, FAM91A3P, RP11-702H23.2, RHOXF1P1, RP11-236F9.2,
RP11-986G18.3, DPPA2P4, TSSK1B, MRPS6P2, KRTAP5-2, DUXAP8, RP11-686G8.1, PLGLB2, RP11-266K4.1, AC114737.3, RP11-1280N14.3, DPYS, BTNL10P, CTD-2313N18.7, CTC-527H23.1, CR848007.2, UBE2Q2P11, RP11-213G2.1, RP11-74M13.5, RPL23AP11, CLCP1, CASP8AP2, TAS2R12P, HCG27, RP11-106M3.2,
RBBP4P2, ANKRD18CP, OR4B2P, RP11-340E6.1, ZDHHC4P1, UGT2B17, AP005242.1, RP11-184J23.2, DPPA2P3, CLEC19A, DRICH1, CCDC150P1, LINC02881, GLUD1P6, RP11-1305N21.3, SIGLEC10, CSNK2A3, RP11-250H24.2, AC213203.1, SULT1A3, RPL23AP51, RP4-665N4.4, RP11-73B2.6, RP11-440I14.4, AC144568.4,
AC005041.11, HMGN2P35, RP11-346M5.1, GLUD1P2, HMGN2P38, RP11-815J4.6, AL365273.1, ZNF137P, MEI4, RP11-111F5.5, RPS10P14, IRF5P1, ANKRD20A17P, AC007875.2, FGF7P2, FAM25EP, FUT4, LAP3, SUGT1P1, PDXDC2P, OR56A7P, PRSS51, CSPG4P13, AC027682.1, EIF4ENIF1,
ACKR5, RP13-33H18.1, TRGV1, AC007389.1, TUBA3D, OR2C3, ULK4P1, C5orf67, CDRT15P1, RP5-1125M8.3, RP11-323I15.3, PRR13P1, AC005822.1, HMGB1P35, RP11-474N8.9, SNX18P26, RPSAP41, ENPP7P1, GCSHP3, RP11-342A23.1, SMIM10L2B, MGAM2, GUCY2C, NUTF2P3, ZNF525

Transcription factor: ZNF761 (zinc finger protein 761)
